# gingival hypertrophy

Organism: Rattus norvegicus
Source: Rat Genome Database disease ontology annotations
Evidence codes: ISO sequence orthology

Abnormal enlargement or overgrowth of the gingivae brought about by enlargement of existing cells.

Genes annotated directly (1):
- Antxr2 (ANTXR cell adhesion molecule 2): ISO from CTD PMID:12973667

Identifier: DOID:5338
Synonyms: Gingival Hypertrophies; hypertrophy of gingivae
Parent terms: is a gingival overgrowth
